GO term: carnosine synthase activity
Species: Xenopus laevis
Database: Gene Ontology annotations
Description: Catalysis of the reaction: beta-alanine + L-histidine + ATP = carnosine + ADP + phosphate + H+.
Identifier: GO:0047730
Parent terms: is a acid-amino acid ligase activity
Aspect: molecular function
Evidence codes: IEA electronic annotation

Genes annotated directly (1):
- carns1.L (carnosine synthase 1 L homeolog): enables, IEA
